# cerebellar hypoplasia

Organism: Drosophila melanogaster
Source: Alliance of Genome Resources disease annotations
Evidence codes: IEA electronic annotation

A cerebellar disease that is characterized by a cerebellum that is smaller than usual or not completely developed.

Associated genes (4):
- Pi4KIIIalpha (Phosphatidylinositol 4-kinase III alpha): implicated via orthology, IEA based on PI4KA (Hsa)
- IntS8 (Integrator 8): implicated via orthology, IEA based on INTS8 (Hsa)
- sick (sickie): implicated, CEA (Mi{Trojan-GAL4.0}Nav<MI08398-TG4.0>) PMID:35218524
- Sec5 (Secretory 5): implicated via orthology, IEA based on EXOC2 (Hsa)

Further genes annotated to more specific terms (3):
- Cdk5 (Cyclin-dependent kinase 5)
- Eip63E (Ecdysone-induced protein 63E)
- mtd (mustard)

Identifier: DOID:0070338
Synonyms: congenital cerebellar hypoplasia
Parent terms: is a cerebellar disease; is a Nervous System Malformations; is a Developmental Disabilities
Child terms with annotated genes: cerebellar hyplasia/atrophy, epilepsy, and global developmental delay (1); lissencephaly 7 with cerebellar hypoplasia (2)
